positive regulation of podosome assembly (GO:0071803)
Rattus norvegicus, miEAA, GO Annotations indirect mature

microRNAs (3):
- rno-miR-133a-5p
- rno-miR-141-3p
- rno-miR-350
